Organism: Drosophila melanogaster
Source: Alliance of Genome Resources disease annotations
Evidence codes: IEA electronic annotation

Associated genes (1):
- Cam (Calmodulin): implicated via orthology, IEA based on CALM3 (Hsa)

Disease: long QT syndrome 16
A long QT syndrome characterized by perinatal onset of markedly prolonged corrected QT (QTc) interval, 2:1 atrioventricular (AV) block, and bradycardia or ventricular tachycardia (torsades de pointes) that has material basis in heterozygous mutation in the CALM3 gene on chromosome 19q13.32. Syncope, cardiac arrest, and sudden death are common.
Identifier: DOID:0070533
Synonyms: CALM3-RELATED CONDITION; LQT16
Parent terms: is a autosomal dominant disease; is a catecholaminergic polymorphic ventricular tachycardia; is a long QT syndrome
